# spermatogenic failure 97

Organism: Drosophila melanogaster
Source: Alliance of Genome Resources disease annotations
Evidence codes: IEA electronic annotation

A spermatogenic failure characterized by male infertility due to oligoasthenoteratozoospermia with sperm that are immotile due to multiple morphologic abnormalities of the flagella, including absent, short, coiled, and irregular-caliber flagella, and a reduced concentration of sperm that has material basis in homozygous mutation in the NUP210L gene on chromosome 1p21.

Associated genes (1):
- Gp210 (Glycoprotein 210 kDa): implicated via orthology, IEA based on NUP210L (Hsa)

Identifier: DOID:0070726
Synonyms: SPGF97
Parent terms: is a autosomal recessive disease; is a spermatogenic failure
